Organism: Rattus norvegicus
Source: Alliance of Genome Resources disease annotations
Evidence codes: IEA electronic annotation

Associated genes (1):
- Kcnj13 (potassium inwardly-rectifying channel, subfamily J, member 13): implicated via orthology, IEA based on KCNJ13 (Hsa)

Disease: Leber congenital amaurosis 16
A Leber congenital amaurosis that has material basis in mutation in the KCNJ13 gene on chromosome 2q37.
Identifier: DOID:0110118
Synonyms: LCA16
Parent terms: is a autosomal recessive disease; is a Leber congenital amaurosis
